Gene set: CCL19
Species: Homo sapiens
Database: Harmonizome dataset Guide to Pharmacology Protein Ligands of Receptors
Description: chemokine (C-C motif) ligand 19. This antimicrobial gene is one of several CC cytokine genes clustered on the p-arm of chromosome 9. Cytokines are a family of secreted proteins involved in immunoregulatory and inflammatory processes. The CC cytokines are proteins characterized by two adjacent cysteines. The cytokine encoded by this gene may play a role in normal lymphocyte recirculation and homing. It also plays an important role in trafficking of T cells in thymus, and in T cell and B cell migration to secondary lymphoid organs. It specifically binds to chemokine receptor CCR7. [provided by RefSeq, Sep 2014] (NCBI Entrez Gene Database, 6363)
Link: http://www.guidetopharmacology.org/GRAC/LigandDisplayForward?ligandId=6363
Set type: ligand (protein)
Association: receptor-ligand (protein) associations by expert curation
Measurement: association by literature curation

Genes (4):
- CCRL2 (C-C motif chemokine receptor like 2)
- ACKR4 (atypical chemokine receptor 4)
- CCR7 (C-C motif chemokine receptor 7)
- CXCR3 (C-X-C motif chemokine receptor 3)
